# SNU16 STOMACH

Organism: Homo sapiens
Source: Enrichr library Cancer Cell Line Encyclopedia
Set type: genes highly expressed in a cancer cell line relative to other lines
Resource: https://portals.broadinstitute.org/ccle/home

Genes (153):
AGR3, HSD11B2, FOXD2, POU5F1P3, CHST5, SLC1A2, FABP2, MUC2, ENTPD5, SACK1E, LOC100505989, NOSTRIN, GIPC2, FOXA3, SLC22A3, HEPH, LOC731779, VNN1, GUCY2C, AKR1C4, PLA2G3, ST6GALNAC1, IP6K2, REG4, CAPN5,
CLRN3, KBTBD12, LRRC66, LOC100289255, NPC1L1, LOC100505666, MUC5B, SLC28A2, ANXA13, NEUROG3, ORM1, GPR35, PDHX, TYMSOS, IHH, TTC39B, HAAO, ZNF503-AS1, VIL1, B3GNT6, UBXN10, DYNLRB2, ZMYND12, A1CF, COLCA1,
FLJ40852, C3orf85, BCL2L14, LOC100134229, IL36R, FFAR4, MGC14436, RFX6, TMEM176A, SLC17A4, HEPACAM2, TFAP2E, FGFR2, C9orf152, PIWIL1, ACE2, FCGBP, LOC100505938, BTNL3, LTK, TMEM52, MYO1A, FABP1, ORM2, CCDC190,
LOC100506125, WDR11, RBP4, ADRB1, CYP2B6, TMEM176B, VWA5B1, CYP2C18, ZDHHC1, CAPN8, POU2AF2, RNASE1, ITLN1, TTC22, TRIM15, SULT1E1, ST7-AS1, ANKS4B, CDH17, LRATD2, CDX1, HHLA2, LRRC31, LOC100507525, PLA2G10,
KCNJ3, ISX, SGK2, LOC285878, CEACAM5, LOC100506380, TRIM54, LOC100507164, GALNT8, TRIM31, PHGR1, ENTPD2, DEGS2, CA9, BTNL8, REC8, ERN2, SLC35D3, LOC100505644, MAPKAPK5-AS1, CALML4, FHAD1, IL22RA1, MEP1B, TRAF6,
LOC100507235, MEP1A, FMO9P, ATP9B, LOC100132234, STK31, ANKRD40CL, LGALS4, HNF4A, PRSS30P, TFR2, KIF26A, ELAPOR1, PRR19, BCO1, GPA33, ARHGEF10L, FMO5, HYAL1, MUC17, EXOC3L1, MTTP, APOBEC1, ATOH1, IYD,
DHRS4-AS1, CAPN9, POF1B
